# TRPS1 (transcriptional repressor GATA binding 1)

Organism: Homo sapiens
Source: ChEA3 tissue library, pancreas
Content: genes co-expressed with the factor in samples of this tissue

Co-expressed genes (300):
MPHOSPH9, MGA, H2BC18, RBM15, H4C4, USP33, MTR, ATM, H4C2, CPLANE1, CEP295, SLF2, H4C5, ANKRD30BL, USP37, MYO9A, ZNF525, ZNF860, CDC27P1, PUS7L, H2AC20, OSBPL10, ERCC6L2, ZBTB37, H1-4,
RNF169, ANKRD36BP2, AFG2A, H2AC11, OR11M1P, MTCO2P32, KIAA0586, MDN1, SETX, VPS8, FBXW7, SIAE, CEP350, ZNF638, ALMS1, SYNE1, CEP192, SMG1P3, CDK5RAP2, FER, PTPN4, RP3-406C18.1, RP11-471G13.5, SPECC1, RP11-484L7.2,
CTC-295J13.3, GNB4, SMG1P5, H2BC5, RGPD8, RP1-107N3.1, CT45A3, HACE1, H2AC21, IRS4, BIRC6, SPANXA1, SPANXA2, SMG1P1, SPINK13, CCSER1, PASD1, HORMAD1, AC105443.2, PAGE1, ATAD2B, ZBTB11, SFMBT2, CT45A10, HINT3,
H2AC19, SMCHD1, ANKRD20A3P, CCDC180, RHOH, H3C2, OR8B8, TUT4, RHO, H2BC3, ELF2, H3C1, NEDD4, RP1-142F18.2, OTULIN, AC013444.1, RP11-61D1.3, OR52D1, XAGE2, H2AC12, RP1-34B20.21, KRT43P, ZNF354B, FRYL, H2BC4,
SENP5, TAF1D, SBF2, GAGE12H, THUMPD1, ALPI, SNX18P3, OR5AM1P, SACK1A, ZNF484, ZNF451, RP6-24A23.6, MCTP2, RP11-108A14.2, EPB41L2, OR8C1P, PPP6R3, FCGR2A, DNAH14, FAT1, TAOK1, ZNF805, OR51I2, UBAP2, EVI5,
CLASP2, NAV3, CHD9, DEFT1P, SLC8A1, MTCYBP1, NBAS, PLCD4, RAPGEF6, RP11-823P9.3, BEND4, AP005901.1, GAPVD1, SHPRH, RP11-505K1.1, NEK4, NBPF6, PPP1R12A, DNAJC21, ZNF766, H2BC8, BRWD1, OR8D2, CRLF3, GU182351.6,
CCN5, RNY4P13, CDK13, PHF3, FAM166AP9, HOXD13, ZNF644, GDAP2, DDHD1, CHCHD4P5, RP11-541E12.1, S100PBP, ZNF407, RP11-1281K21.2, CTD-2593A12.3, TIGD1, ODF2L, CYP4A26P, H4C16, NOTCH2P1, TRIO, TBC1D8, RP11-162O12.1, UBR5, ZFHX3,
CT45A5, SMAD2, DNM1P49, ULK4, AC010141.8, OR51A10P, CFAP54, PRG3, OR10K2, WHAMMP3, HECW1, SFT2D2, PEAK1, OR4K3, RBM28, UBR2, ZNF765, CCDC169, RP11-201O14.2, IQCF3, RP11-339F13.2, LIMD1, RELL1, H2AC4, STUM,
RP11-1H8.4, RP3-406C18.2, TPM3P9, HMGB3P9, AC002127.2, ZNF460, MYCBP2, ZNF605, ZNF480, OR2T6, LCLAT1, KATNAL1, PRR30, KRTAP10-8, METTL25, CYSLTR1, XRCC2, ZNF587B, VPS13B, TBC1D32, PHC3, ZNF543, ZNF621, ARHGAP15, HLA-DQA1,
VPREB1, ZNF236, RABGAP1L, PHF20L1, ZNF417, ADAM32, GUSBP12, USP8, PPIP5K2, CEP97, SLC25A24P1, ASPA, PAFAH1B2, TMEM107, CCDC66, OTOF, TAS2R30, PLCG2, MTO1, WDPCP, DPY19L2P2, ZFHX4, PTCH2, MTRNR2L8, H4C14,
SMG1, CACNB4, ZNF493, ERC1, DOCK7, GAPDHP53, KIN, FOLR1, HERC2P3, ZNF106, LRRC74B, RP11-118H4.3, NSD1, RP11-1081L13.3, SLC1A6, MAN1A2, RP11-432M8.20, UTP20, PRAMEF30P, TOR1AIP2, HNF4GP1, ASB10, OR5I1, GNL3L, OR13H1,
H3C15, H3C14, OR51I1, KANSL1L, TMEM45A, RP11-15B24.5, OR4A1P, GRAMD4P2, H2AC8, ZNF124, UBQLN4P2, INPP5B, RP11-248E9.4, NFX1, PRDM5, ASB3, FLYWCH1P1, INO80D, RP11-497H16.5, CCDC30, RP11-1023L17.1, HTN1, RP11-497H16.7, ZNF611, NKAIN1P1
